microRNA set: positive regulation of ERK1 and ERK2 cascade (GO:0070374)
Species: Rattus norvegicus
Database: miEAA, GO Annotations indirect mature

microRNAs (34):
rno-miR-221-5p rno-miR-132-3p rno-let-7d-5p rno-miR-150-5p rno-miR-26a-5p rno-miR-141-3p rno-miR-27a-3p rno-miR-30c-5p rno-miR-29a-3p rno-miR-206-3p rno-miR-195-5p rno-miR-212-3p rno-miR-344b-1-3p rno-miR-1-3p rno-miR-21-3p rno-miR-34a-3p rno-miR-199a-5p rno-miR-27b-3p rno-miR-320-3p rno-miR-92b-3p rno-miR-144-3p rno-miR-25-3p rno-miR-133b-3p rno-miR-133a-3p rno-miR-190a-5p
rno-miR-216a-5p rno-miR-203a-3p rno-miR-34a-5p rno-miR-181c-5p rno-miR-351-5p rno-miR-26b-5p rno-miR-21-5p rno-miR-29b-3p rno-miR-30e-5p
